Organism: Rattus norvegicus
Source: Rat Genome Database disease ontology annotations
Evidence codes: ISO sequence orthology

Genes annotated directly (17):
- Actb (actin, beta): ISO from ClinVar PMID:25741868
- Arid1b (AT-rich interaction domain 1B): ISO from ClinVar PMID:17576681
- Atad3a (ATPase family, AAA domain containing 3A): ISO from ClinVar
- Bicd2 (BICD cargo adaptor 2): ISO from ClinVar PMID:25741868
- Cit (citron rho-interacting serine/threonine kinase): ISO from ClinVar PMID:25741868
- Col4a1 (collagen type IV alpha 1 chain): ISO from ClinVar PMID:16199547
- Gjb2 (gap junction protein, beta 2): ISO from ClinVar PMID:10376574
- Hace1 (HECT domain and ankyrin repeat containing, E3 ubiquitin protein ligase 1): ISO from ClinVar PMID:26424145
- Kat6b (lysine acetyltransferase 6B): ISO from ClinVar PMID:22265014
- Kif7 (kinesin family member 7): ISO from ClinVar PMID:19666503
- Kmt2a (lysine methyltransferase 2A): ISO from ClinVar PMID:25741868
- Nbas (NBAS subunit of NRZ tethering complex): ISO from ClinVar PMID:25741868
- Ndufaf8 (NADH:ubiquinone oxidoreductase complex assembly factor 8): ISO from ClinVar PMID:25741868
- Pclo (piccolo (presynaptic cytomatrix protein)): ISO from ClinVar PMID:25741868
- Pex5 (peroxisomal biogenesis factor 5): ISO from ClinVar PMID:25741868
- Zbtb18 (zinc finger and BTB domain containing 18): ISO from ClinVar PMID:27598823
- Zeb2 (zinc finger E-box binding homeobox 2): ISO from ClinVar PMID:25741868

Disease: Colpocephaly
Identifier: DOID:9004327
Parent terms: is a brain disease
